rh30
Homo sapiens, Harmonizome dataset HPA Cell Line Gene Expression Profiles

Human alveolar rhabdomyosarcoma cell line. (BRENDA Tissue and Enzyme Source Ontology, BTO_0005379)

Set type: cell line
Association: gene-cell line associations by differential expression of gene across cell lines
Measurement: gene expression by RNA-seq

High expression (1293):
XRCC4 AVIL CDH15 OS9 TSPAN31 FITM1 SHMT2 CTDSP2 EEF1AKMT3 CYP27B1 PRDM12 TSFM RAPSN MARCHF9 SLF2 CDK4 XRN1 PPME1 C2CD3 METTL1 STAC3 ATP23 ARMCX5 OTUD3 POLA1
COL14A1 SMAP1 ZBTB39 SRPK3 BCKDHB MSTN KIF18A CHRNB1 MED21 NCOA1 KLHL41 ATG2B MTNAP1 KIF5B MARS1 FNDC5 GNAI3 SMC3 FGF8 TTK E2F1 FANCC NHLRC2 PTBP2 CACUL1
FAM135A RAB11FIP2 LRRC17 DSN1 DES AKAP10 NEB XRN2 PRKRA EME1 CHRNG MASTL FGGY ARHGEF9 FBXO30 MSS51 TNNI1 PALM2AKAP2 RELL1 LRIG2 MAMSTR NCBP1 CDC27 RLIM CDON
ALMS1 GDAP2 TRIM44 MCMBP CEP112 ZYG11B BBS12 PRKCE ZNF510 LIN7C DRP2 RNF20 SEC23IP GBF1 MICU2 TSPAN9 CASP7 CHD6 MAP3K7CL TGFBR1 SPTSSA DEPDC1 RECQL EMSY PSMC3
DISP1 OLFML2B ZNF624 STAMBP TRIM45 TADA2A MIA3 HHIPL2 POLD3 DYSF IFT54 RSF1 IBTK WDR70 RABGAP1 PIP4K2C SHCBP1 TRAF6 CLCN5 TTN RC3H2 BBIP1 TOP2A CAPRIN1 KIF4B
ARHGEF25 ERCC6L2 VASH2 FGF7 ATP5PD SMC6 SRP68 FAM168A PGM2L1 TRIM32 GID4 IMMT NHLRC3 CENPF SKP2 ACTC1 SMC2 SH3GLB1 FOXJ3 FBXO3 TOGARAM1 ATXN3 RNF169 COG6 ZNF57
MED13 GLI1 METTL15 ATF7IP INTS2 ZNF367 RCOR3 GNG10 UBXN2A TEX2 SLC26A4 NAA30 SCN5A COX10 ITGB3BP BLTP1 ZBTB43 C1QTNF2 CKAP5 FAM151B QSER1 PRPSAP2 MGME1 HIPK3 APOC4-APOC2
ATRX SEPTIN2 GPATCH2 ZNF225 TDP1 ASXL2 IPO8 FMR1 ARL13B ATG4C MRPL19 EVI5 FOXD4L1 MBD6 EIF4E2 FTO TPRKB UBE3A ZNF644 AMZ2 KIF4A GPN1 PPP1CB PARP2 NIN
DNAJC27 NCAPD2 ZBTB6 ZNF189 GEN1 ZNF638 APMAP NGFR HIF1AN ADGRA3 CENPO KCTD2 MAP3K7 DDHD1 TCF12 TNNT2 TAOK1 CYRIA RWDD3 ALDH1B1 AGAP2-AS1 CRY1 CDC26 TAF1A RNF111
CCDC121 WDHD1 WARS2 CCDC34 JMJD1C C2orf68 DBT PPP4R4 HEYL RYR3 ERC1 PURB TTF2 AIDA ELP4 HMCN2 ANK1 KANK2 SPAG5 CA3 DHX8 DNAJC21 RPAP2 HELZ ALPK3
PPP3CA KCNJ2 AP3B1 DCTN1 PKNOX1 ZXDB HPX PTPN21 TRIM55 AHCYL1 PRKAR1A DMPK DHFR WAC KIF23 TTC33 STRADA BTRC DTL ACER3 ZEB1 RBL1 CSTF2T EXOC5 NUCKS1
TRIM23 GLT8D2 ANTXR1 TRMT5 FGFR4 BBS7 ACTR1A SLU7 TRUB1 INVS CCNB2 ACVR2A SIX1 SIX4 LRRFIP1 HHIP TBX15 SACS USP37 MAP2K4 ATAD5 CCNB3 TMEM120B SLC31A2 TBC1D2B
DMBT1 GIGYF2 CCDC77 PRPF38B CPLANE1 SYTL2 NUP54 FARP2 GATM CEP95 CENPI YME1L1 MAP3K3 TEX261 NUP210L SMAD5 HIPK1 ENO3 MAPK1 DYNC1LI2 ORC3 ELMOD3 SRR CDC6 LMBRD1
C5orf34 PIPOX NUP85 NF1 TOP3A ZFR RWDD2A SLC35D1 SYNPO2L ZMYM1 EXTL1 JUN DDIT3 BRCA2 RCAN2 NIPBL PBX3 CCT7 NUP155 CCDC43 IP6K3 EXO5 KLHL12 TIAM2 DLGAP5
HHAT TRIM36 GPAM BCAT1 ZBED8 FUT3 ANK2 TLK2 PID1 SLC41A1 GPHN SLC25A24 KIAA0586 FOXN2 HJURP ANGEL2 MAP4K5 ARL14EP SH2D6 LDLRAD3 USP9X DENND5B RBBP9 HOOK3 TTLL7
ZNF555 KDM5A ZFYVE16 SRFBP1 ACAA2 WSCD1 PSMD1 PCYOX1 TAF9B CHMP3 SAMD5 CCDC186 SCN4A MYLK2 USP1 BRIP1 MACF1 NEDD4 RNF121 SIAH1 ESCO2 NRBP1 CASK RGS17 ZNF484
TACC1 MSH3 TMX1 BBS10 KIAA1614 SAMTOR MOB1A ELK4 RBBP5 SAP30BP CYB561D1 ILKAP UGCG CCDC15 BRWD3 HSDL2 PRUNE2 TAF1L MARCHF3 SOX8 RASSF4 ATRN ASTN2 RUNX2 ZNF420
CCNA2 UCP3 ATP1A2 TPX2 FADS3 ETAA1 VPS35 SLC38A4 DPH5 MEST PGM5 CHRM4 ZNF778 EXOSC9 ATP2B1 ZNF699 CRKL STRIP1 RAB15 ZSWIM7 FKTN LRRFIP2 PLXNA1 MINDY2 LINS1
ANAPC15 ARHGAP11A NME7 FKBP7 QKI FBXL20 ZNF567 PTRHD1 DDX1 APIP PKN2 MAGI3 KCNC1 PAPOLG EFTUD2 ZBTB8A LMNB1 MUSTN1 PHTF1 STRN GLRX5 ZNF182 ZNF286B RBMXL1 ADORA1
DDX42 FBXO38 NPB PSRC1 SHD USP39 RBM24 ADAM10 RNF103 PEG3 IMMP2L SLC26A10P SLAIN2 PPFIA4 MTMR9 BRCA1 TLCD4 SSX2IP TEX10 MIS12 CRNKL1 ZNF684 NUAK1 HDIP1 DHX57
SOS2 THAP12 SASS6 TMEM123 ZNF2 CSDE1 PPP1R7 PRPF4 TMEM97 ATL1 POLK SPATS2 MSH2 COL24A1 KPNB1 SMNDC1 ZNF512 VCF1 ZFP69 LAMA2 ANKRD40 BLOC1S5-TXNDC5 DONSON LSM14B RBM20
PTH1R UBA6 PIP4K2B FAN1 SP140L GAS1 ANKRD26 DNAJC24 ROCK2 ECPAS CHD9 USP22 ROBO4 FBLN5 SHPRH RAB18 SPIN4 BROX GTF2E1 FMN1 CLDN24 AGGF1 SRBD1 SERPINF1 GPATCH8
UFM1 DUSP11 HMMR SGCA ATG14 PSMC5 IFT25 LTN1 DCLRE1B PGF MED9 GAS2L3 IGF2 PARPBP SKA2 SOCS4 IPO7 FLCN NNMT MTX3 NOS1 LEFTY1 CASKIN2 HMGXB4 TRPV3
PRPH2 PAAF1 WDR3 CDK5RAP2 FBXO34 CCDC88A SNX30 PTGES3L CDC25C TMTC1 PRR14L C2CD5 PTAR1 SHISA2 ZNF106 DEPDC7 ANXA6 CFL2 PHIP CSE1L ZNF230 FRYL ZNF326 PGM3 FOXN3
ARL17A MIDEAS MPHOSPH8 OLFML3 SMC1A RASA1 METTL14 WDR11 ARMC2 ZSCAN20 RYR1 F13A1 GLIPR2 ABAT CERK EIF3A CYP26B1 UBE2T TCEAL9 HEATR6 SGO2 UTRN ARFGAP3 CEPT1 KIF20A
EIF3M C9orf85 TRIM37 RBPJ CUZD1 DOCK7 ZNF14 ZFP30 ZBED6 INIP SLC8A1 HNRNPH2 KLHL27 WDR47 PARP11 ARMH3 CEP78 ZNF805 CYBRD1 PDCL CCP110 IFT70A GREM1 PROX1 GPR107
KIF1B PPFIA1 AFG2A ADAMTS12 DMD RTL10 DHX35 RFC1 NNT APBB2 AR C14orf39 PBLD INHBC SLC19A2 APPL1 CCNY PPP1R12B LRRN4CL EXOC7 ZNF616 SNAP29 NT5C3B FCGBP CSTF3
ZNF112 MYO5B ITIH5 BDH2 CDC42EP3 TNNT1 CNOT6L SLC30A3 POLR2M LRP1 COPG2 SPATS2L ESF1 NOTCH2 N4BP2 MRC1 VAV3 PRR11 SLC4A1AP ITGA7 GSG1 FGFR1OP2 MN1 PTGES3L-AARSD1 WDCP
RAB6A CLNS1A LATS2 GCOM1 DTWD1 CD34 PTCD3 USP40 GPR153 ARHGAP42 KIAA0232 WDR5 PTPDC1 TMSB15A ZNF248 RAD1 ZNF416 BICD2 VRK1 ST7L ZNF304 IL21R STXBP4 ZNF614 ZNF691
LFNG BTBD7 MRPL50 PLXNA4 IMMP1L ACOT9 FBXL5 TGOLN2 VDAC3 ENOX1 KCNT1 LCA5 PTGFRN HAVCR2 PHF20 ZNF573 PRMT6 SIRT4 SNX14 HTRA2 ZNF607 RNGTT CPZ SGCD RAB2B
TARS3 PRRC1 NOL11 RTN2 ADAMTS5 INHBE PDZD8 BACH1 RAD54B TENM2 MSANTD4 LRRC23 TMX4 LIN52 FANCM NXPH4 ZBTB26 LUZP1 AMER1 C10orf88 RLF PAIP2B ZNF284 GLCE NCOA6
TRDMT1 KCNS3 PFDN1 CISD1 SAV1 DDX46 NEXN TSTD2 PAIP2 AEBP2 ZNF625-ZNF20 CENPK SMC5 MYO7A UFD1 ELMOD1 USP16 AP3M2 USP32 GAREM1 CCDC117 DNAJB5 STX11 GPSM2 POLN
APPBP2 MSH6 ASPM SEPTIN11 MIER1 ZC3H14 PIGA DEPDC5 TSPAN12 PLEKHS1 SLC5A2 UACA CRYBG3 MYO18B CEP162 PDCD1LG2 CARHSP1 ZCCHC4 INKA2 ALB SPATA12 VMO1 ULK4 ZC3HAV1L NUP188
CPA5 MCF2 AFG3L2 ELN TSHZ3 TMX3 ERGIC2 LBH TRIP12 PPP6R3 MARF1 JAM3 ZNF383 FANCB MMUT MATR3 C18orf54 NES LRRC42 CUL3 TTI1 IFTAP VGLL3 BRMS1L HEBP1
TTC23 UBR7 TAF1 STAB2 ERCC6L TCF7L1 ODAD2 HMGN3 RBM12 LPGAT1 CHRNA1 NT5DC1 MYL4 DNM1L GJC1 SNX11 TMEM35B COIL VWA5A TSC1 CSNK1G3 IPMK DDIAS ARHGAP24 STRN3
USP33 FAM161A PSMC6 USP11 CHRNA9 SKA3 THSD1 MYO9A SORCS1 ANKS6 SGTB PDLIM3 BLCAP FARSB TCEAL8 CTDSPL2 RPRD1B MRPL35 CEP97 PCDH7 PJA2 ACBD5 SFRP4 MED14 ARRB1
C2 FXYD6 CAVIN2 FUBP3 FBXW4 ASAP2 TMEFF1 CBX1 CFH RAB29 KTN1 MAN1A2 STARD4 STIL MTO1 RAB8B CRIPT CLTCL1 EBF3 AMOTL1 GPA33 AMN1 TLCD4-RWDD3 KLHL31 APAF1
SPTY2D1 PITX2 TGIF2 SLC38A6 RIMBP3B IL15 WNK1 ZNF530 TCEAL1 ARMCX1 ASB1 ZNF772 SMYD5 TMEM86A BTLA SPART KIF2C IL11 SKIL SETX KIF14 SMIM17 FADS1 AAMDC CDK6
LMOD3 DOK7 CYB5R1 PDS5B MRPS7 RAPGEF1 MLH1 LDB3 KIF15 REPS2 ITGB6 DROSHA DDX24 SUCLG1 CAVIN4 AQP1 DRG1 COL11A1 CENPH S100A2 DCLRE1A TBCEL ERFE SPDYA COPB1
TAF7 PDK2 CCDC91 DIS3L2 ABI3 RPGRIP1L PGBD1 WSB1 CTNNAL1 TSPAN18 RNF180 PRTG EGLN3 BOD1L1 ST8SIA5 CENPA AQP11 FAM234B PSMA5 GFPT1 FZD1 LTK KDM3A SORT1 ZNF222
ERRFI1 ZFYVE26 CLSPN RBM4B TSR2 CGRRF1 CGAS TPPP3 ADAMTS14 PACSIN2 SCN3B UBE2L3 G3BP2 ADCY3 RFLNA PLEKHH2 MYSM1 DDX20 CENPQ MNS1 PRKAA1 CENPE HECTD2 NR1I2 CRMP1
TCEANC2 SIN3A NAB2 AGAP2 ORC6 GAPVD1 EFCAB7 TMTC3 CPA4 FOXP2 HS6ST2 DNM3 TIE1 ZNF844 ZCCHC17 LRRC40 CALCOCO2 DRAM2 ZRSR2 SIX2 ANKRD1 DNAJA2 TYW3 RIMBP3 EXTL2
ZNF597 SESTD1 FNTA IMPACT ADAMTSL1 HADHB HERC3 HDLBP CHN1 SNX4 MAST2 MXRA5 BLMH VTI1A CCND2 DIS3L KAT14 CALCRL ZNF85 ZFP37 MCAM PLAGL1 WDR19 KCNJ10 NCAM1
RAB23 PLEKHA1 ALG10 FAM81A FAM204A DUSP10 KREMEN1 TNPO1 TXNDC16 TTC9 CLDND1 C1orf74 PDZD11 MFAP3 SUMO2 SPECC1L RHOBTB1 CSTF1 FBXO11 PSMA1 ZNF852 ZNF780A KCNIP4 GINS1 MSANTD3
POLDIP3 ZNF12 CBFB SPX PRSS12 SLC46A3 ZNF221 RPGR UBE2Q2 FEM1C PEAK3 PRELID3A GABRQ CENPP DNAH14 EXOC3L1 ITCH GGCX CORT PALMD WDR41 SLX4IP CCSAP MNAT1 ARL6IP1
NADK2 APOOL ERCC4 SIKE1 N4BP3 MTERF4 FAM114A1 EXOC6B MSC TNS1 BTG3 CDC45 HDAC6 INPPL1 MME SARDH SPRY2 MAPRE1 XPNPEP1 PRDM11 PLEKHA4 BECN1 NUP107 TRIM33 LYRM7
PHLDB2 CAPN5 RSBN1 MCOLN3 MEDAG LCTL POLR3F COMMD9 ZNF880 PYGO1 PIGK TTC31 SLC7A7 ZMAT2 XPA CCNG2 GLMN KIF20B SNED1 DIAPH2 ZNF451 FLNC PRADC1 KLHL29 DIPK1A
MRFAP1 GNAO1 IL32 SLC16A12 ACKR5 PKM PCNX4 HCFC2 PDZD4 RAB9B FILIP1L TADA2B CDC14A ZBTB34 IL34 XIRP1 SRL CHSY3 SNIP1 DDX47 APC ACSS3 MTHFD1 ZNF658 ADAM23
HAS2 PBK POLE3 ZFP28 SEMA6B PRKCA PCDHB12 USP28 YLPM1 MXRA7 RPS6KA5 KAT7 ANXA5 STK38L ADAMTSL3 KLHL30 ZNF780B KSR1 UPRT CORO6 GRM8 ZNF845 GABPA ZBTB35 YIPF4
ZNF70 JAM2 TM6SF1 RBFOX2 KCNMB4 NUMA1 PJVK KCNH1 DICER1 SH3BGR TMEM245 PLCXD2 SMARCE1 GZF1 ZNF556 EPS8 HROB H3-5 HSPG2 ARL17B SYNJ1 YTHDC1 PARP1 CPNE1 DENND2C
ZNF200 HS2ST1 ADNP2 ARMCX3 DZIP3 PPP1R21 JKAMP ZNF704 BPTF OSBPL8 SPC25 ZNF583 ZNF709 RIMBP3C CEP295 RASL11B P2RX6 PDZK1 VEZF1 ABCB7 PPP1R12A KLHL4 ZNF660 JAKMIP2 FOXO3
ALDH7A1 SEMA3A EEA1 BDP1 RBAK CARD10 MTF1 FAM13A RICTOR SLF1 BCL2L13 CLP1 DDHD2 TNRC6C N4BP1 NPHP3 SATL1 SHROOM4

Low expression (1709):
SHANK3, RASL11A, COL9A3, AP5B1, CTXN1, EPCAM, COX19, NIPAL3, RGS10, YDJC, DRC12, MANSC1, UNC93B1, TTYH1, PICK1, ENDOD1, H3C10, AP1S3, LDLRAD4, FGF18, ZNF296, MAP3K21, GAREM2, ABCA5, SPATA6L,
SYNGR1, NMB, SLC37A4, ATP8B1, RTN4R, G2E3, H2BC13, TRIM74, FBLN1, CCDC149, GSTM1, TNK1, KHNYN, H2AC13, ADCK2, ATP6V0E2, HDHD3, SLC67A1, IZUMO4, LRFN1, ASPHD1, STXBP2, DMC1, CENPB, PLEKHA6,
TBX6, SEMA3G, SEMA3F, PLPP6, CLSTN3, GSTK1, STPG1, SYT15, HSPA2, COMMD7, LMNTD2, MCRIP2, SUMO3, HPS1, GET4, ZFAND2A, KLHL26, ADCK1, CA12, HMGA1, EBP, ARSA, HYLS1, HPS6, PGAP2,
ABHD18, MAP4K2, MAGIX, AGK, CCDC159, TRIM13, ZNRD2, SLC2A11, DDA1, HLA-DMA, RNF126, CHLSN, SLC60A1, RAB3D, KIFC2, CYB561D2, CPLANE2, C2orf76, JDP2, GRB10, ZGPAT, CCDC125, TMEM259, DTWD2, LAT,
BAIAP3, SLC22A5, SHFL, F11R, RAB3A, STOM, TMEM168, SIRT7, CCDC107, GFUS, PSMB10, DHX34, MFSD8, RSPH3, DNAI4, CRTC1, HDDC3, SHROOM1, PLEKHG4, MYLK4, PNPLA2, MAFK, LIME1, TSSC4, MARCHF2,
DECR2, PPP1R35, AP1G2, PILRB, FUCA1, OTUB1, PRKAR1B, ZNF335, KRTCAP2, USE1, GAK, RPS20, R3HDM4, ATP6V1H, LPCAT1, SCAMP3, FBXO44, FRG1, CFAP263, GRAMD4, ANKRD39, SLC75A1, MX1, KLF16, PITPNM1,
DNAAF5, RUFY1, VDR, SYNGAP1, CPSF1, UBE2M, RNF32, AARS1, FBXL19, RABEP2, JUP, NR4A1, SERPINI1, SLC48A1, RHOF, INTS3, NAPRT, NCKIPSD, VPS51, FBXL6, NFKBID, EHBP1L1, TFB1M, DSG2, ATP6V0C,
WDR4, DALRD3, RPS28, POLM, LY6E, NFE2L3, PLRG1, PTS, CRTC2, FHIP1B, FAU, ATG101, CNNM4, BORCS8, MTSS1, LRCH4, AMDHD2, G6PD, DPH1, ABCC10, CAPS, SLC39A4, SLC6A9, CARS2, PDF,
ABCA1, NBEAL2, CLK3, MUS81, NDUFC1, FLAD1, MAP3K11, CASP2, BTBD2, VMAC, AKNA, TAS2R5, ZNF341, STUB1, MAU2, TSSK2, PCNX3, SLC25A43, MAMDC4, GSTM2, SLC1A4, LYPLA2, PLIN4, GPX4, FCSK,
GADD45GIP1, RHBDF2, ABCB8, TRIM11, KLLN, TRMT2A, NDUFV3, TKT, NCLN, MYPOP, GLMP, TSC22D4, IAH1, ZNHIT2, MNMIP1, TRAPPC14, CAMK1, CIART, NCDN, TPCN2, TMEM143, NAA80, CADPS2, HFE, SLC37A1,
FBXL22, CLEC18C, VILL, KCNK6, H2AJ, PRAME, GREB1L, FUT4, ZNF396, GALNT3, SPINT1, EPHB6, CHD5, MX2, TESMIN, H2AC14, SACK1G, FGD3, ODAD1, TMEM144, SCARA3, PRRG4, CBLN3, TSPO, RBM47,
PHF11, ATG9B, ZC3H3, GCAT, REEP4, MKNK2, RBM34, CYBC1, ABHD16A, ZMIZ2, YIPF2, MYL9, MBTPS1, AKAP8, RHPN1, SPDYE2B, COL9A2, GLOD4, MRPL54, ZNF414, PWP2, ATP13A1, THAP8, LY6G5B, ELOC,
LTBP3, PNPLA6, ARFIP2, SLC33A2, LGALS8, CYTH2, DYNLT3, COPE, ZDHHC14, PUSL1, FAM89B, TSGA10, SPDYE2, REXO1, FIS1, SLC68A1, TIMM13, CDK2AP2, MRM3, PFDN2, KCNC4, TSPAN13, OAZ1, MAP2K2, KCTD13,
BCL2L2-PABPN1, DHPS, NDUFB2, SIRT6, CHAC1, MICOS13, PAM16, NDUFS7, DNLZ, IRF2BP1, SCAMP2, CRELD1, NPDC1, CCNL1, DUS1L, PSMG4, DGAT2, SLC27A5, MAEA, FBXW5, CSNK1G2, CSAD, DESI1, TARBP2, HAX1,
LSMEM1, SLC39A3, GARIN2, TRAPPC9, ALKBH7, TRAPPC5, FAM174C, CCDC163, RCAN3, MRPL15, TMEM68, UBXN11, ITPR3, RRP1, ZNF282, PPAN, FCHO1, TCIRG1, ASNS, RFXANK, TMEM192, MAP2K7, PARP12, GCNA, NFKBIL1,
TCEA1, GDPGP1, DPP7, YIPF3, B4GALT7, RAVER1, SRM, CSTB, DFFB, ASB13, MOB3A, SLC52A2, ZFPL1, TMUB1, PRPF6, KLHL17, NDUFAF3, B3GALT6, ANKRD23, BUB3, QTRT1, POLRMT, FOSB, ELL, RELL2,
MYBBP1A, CLEC18B, CITED4, RDM1, GLDC, PEX11G, RHBDD1, ZC3H12D, MLXIPL, SPEF2, LMOD1, TNFRSF10A, ESRP1, F10, CLIC2, ARHGAP22, KCNK7, ODAD3, C1QTNF12, CPQ, LMTK3, KRT19, PEX11A, MMP11, ZNF391,
MADCAM1, PROM2, RPP25, PRELID2, ZFYVE28, INSIG1, TJP3, GNAT2, H2BC6, C19orf38, XKR8, TFPI2, RNF43, ARMH1, TERT, BACE2, PTX3, SLC26A1, MAP9, CYB5R2, LDHD, COL4A4, FSIP2, IL15RA, IFT27,
PANX2, PTGDR2, CGREF1, ZNF512B, OPLAH, HID1, MOCOS, IMPG2, CLDN11, STAT4, ZNF783, SELENOM, ZNF747, TMEM185B, FBXO24, PPIL6, PITPNM2, ATP6V1F, TFEB, FBRS, USP21, RALGDS, TRMT10B, PAOX, PEX14,
CCDC61, LZTFL1, TARBP1, GALNT6, SEMA4B, METTL26, TMC4, PRR14, FCHSD1, CCM2, REEP6, VGF, DHX58, CCDC24, MCM3AP, KLHL18, ARRDC2, ZNF839, GLI4, PLCB1, IFRD2, SYVN1, SLC4A2, B9D2, NDUFA13,
REX1BD, TMEM161A, C8orf82, MRNIP, IMP4, MBD3, PGLS, PVRIG, RITA1, MBD4, UAP1L1, ALG3, NPRL2, TMEM129, TECR, PSENEN, SLC5A3, ATP9A, GTF2F1, COX6C, TELO2, IMPDH1, MIF, SLC12A9, GMIP,
CFL1, RAB40C, CARMIL2, FDX2, CTBP1, H4C11, COX4I1, TUSC2, PRMT2IP, ALDOA, RGS19, SLC39A8, NOB1, TMEM53, ABHD17A, CDK18, ZFTRAF1, DDX41, HGH1, NDUFB7, ABHD16B, TAF1C, KIF21A, WIZ, ATXN2L,
PAPSS2, GTF2IRD2, PIERCE2, PWWP2B, ICAM5, PRDX2, PPA2, MVB12A, NPIPB11, DXO, ST20, ETFDH, ENDOG, TIMM22, TIRAP, ABHD14A, SRD5A3, SLCO4A1, TEN1, APRT, PRDM1, PKIG, RABGGTA, SLC35D2, TSLIG3C,
ACO2, NOL12, GTPBP3, DGKZ, GEMIN7, MAP1S, TMEM151B, MZT2B, UQCRB, CBS, SRGAP3, MON1B, MPZL3, EIF4G1, INTS1, RBM42, SIGIRR, PTPN23, SERF2, CCDC12, KAT5, PRR13, ZNF706, SCO2, MRPL4,
ZFYVE19, SMIM14, TOR2A, SESN2, CELSR1, C19orf53, ANKRD13D, H4C12, APBA3, NAP1L4, MMP23B, OXLD1, SWSAP1, TSPYL4, FBH1, ZBTB45, PSMB4, C1QTNF6, SLC25A22, PPM1M, FMO5, TBC1D10C, FARSA, ACSF3, MGRN1,
TMEM184C, ING1, NSUN2, RAD23A, SH2D3A, DYRK1B, CUL9, GLS2, TAF10, PRPF40B, MST1R, CACNA2D2, ABCB9, CFLAR, SPATA2L, DVL1, CTU2, MYD88, ICAM1, ZBTB7B, H6PD, TMEM200B, LRRC24, BEX2, STRC,
FKSG48, HLA-DMB, MACROH2A2, QPCT, CAPS2, CATSPERE, CFAP20DC, CKMT1A, MINDY4, CD200R1, SLC4A8, PLEKHN1, PRSS8, RND2, PLA2G4A, GNG7, ROR2, PRR15L, LAMP3, AGBL2, RBP5, P4HTM, PLAAT3, CPLX1, PBX4,
B3GALT4, MORN3, OLFM2, PERM1, ACCS, LIPH, TSPOAP1, CILP2, NAPSA, MALL, TAS2R4, KBTBD11, ZNF280B, NHLRC4, PLCB4, NPFF, SYCE1L, AP3B2, CASKIN1, PNPLA4, RAB36, SLC2A9, DHX30, NUDT17, AP5Z1,
GPAA1, CEBPB, KIAA0930, CERS2, RRP8, TNFRSF14, EME2, SMG5, BCAP31, ARPC1B, NMRAL1, ST14, MST1, MRPL18, SPOUT1, TMEM79, NHP2, EIF3G, B3GAT3, PHYKPL, IRF2BP2, GEMIN4, RPS19BP1, FAM193B, MROH1,
TXNRD1, WDR24, RPL8, ZC3H6, C19orf25, TGM1, DENND6B, ECSIT, NME9, KLHL3, IMP3, BBLN, PABPC1L, TMEM165, LLGL2, ZSWIM5, PFKL, TBC1D9B, ZNF692, AGAP7P, SIAE, TCP11L2, UBALD1, FAM53B, PTPN13,
SCYL1, IFIH1, LIN37, GNPNAT1, RAB2A, IQCN, TNIP2, PDXK, CDK5, NBL1, ERF, TFPT, CAMTA2, FAM53A, POFUT2, CHERP, ZFAND2B, NUDT5, LENG8, JADE2, TIGD5, ATP6AP1L, HERC4, C2orf81, NR1D1,
TYK2, NME3, DRC8, SLX9, RAB4B, PAK2, LRRC14, TONSL, ZNF593, RNASEK, FIP1L1, TPM3, CORO2A, PDE12, PIEZO1, HUS1, DDRGK1, LCA5L, EZR, CFAP44, TMED1, HSPA1L, ZNF274, NFATC2, DENND4B,
FAAP20, PAXIP1-AS2, TMEM154, ARPC3, LSM10, BCS1L, BICRAL, CXCL16, SHISA5, RILP, MPPE1, MPG, CBR1, TRIM14, RPL28, SNU13, GDPD5, CHPF2, LETM1, SEC61A1, PRSS36, C16orf86, C19orf44, ACBD4, MFSD6,
NDUFB4, PITX1-AS1, EEF1D, C3orf38, C15orf62, NUDT8, NOC4L, NISCH, BOLA2, RTEL1-TNFRSF6B, IRAK2, BTBD19, PIGZ, LMBR1L, PLXNA3, HIGD2A, ANKEF1, GTF2IRD2B, PCSK4, SLC38A1, MINDY1, E4F1, ZNF792, CFD, FBXO17,
ADCY1, RAPGEF5, EEF1A2, B4GALNT4, SLC4A4, SLC4A3, C8G, OCIAD2, SPATA6, ABCG1, PALM3, DUSP23, ME3, ANGPTL4, STEAP1, TNFSF9, FBXL16, LCN12, OBSCN-AS1, PLPP2, TRPV6, KCNRG, MEI1, SLC16A7, DHDH,
XAF1, NYAP1, PRTFDC1, ANGPT1, ACP3, HAP1, CYP2S1, SAMD12, CHURC1-FNTB, ACSL6, TNFRSF11A, NSD1, KLF11, ADIRF, SLC45A4, IDUA, MON1A, NTPCR, TIMM29, RFESD, MRS2, CRYGS, GGPS1, DGKQ, WHRN,
SLC29A3, RNASEH2C, ZNF142, DNHD1, TLR9, DUSP7, PPID, MRPL36, NUDT22, KDM4C, ZBTB42, AURKAIP1, ARID1B, ABHD14B, SMIM29, SEPTIN3, PPAN-P2RY11, KDM5B, POP7, RAB35, UFC1, UCKL1, SUGP1, CHCHD10, PGBD2,
CCDC92, SLC30A1, ARMC6, SNRNP35, C6orf136, MPND, FAM199X, PSMG3, JTB, CCDC74A, F8A3, GPR146, KHDC1, GCLC, OBSCN, FBXO6, POLR2L, GALNS, WDR59, DCAF8, CNPPD1, F8A2, DNAH1, GM2A, ANTKMT,
PUS1, COLGALT2, UFSP1, ISYNA1, NAXE, ATP6V0B, MVP, FKBP8, SMPD4, YPEL3, FLNB, NOP16, MTX1, LAMTOR2, GMPPB, IFI35, CYB5D1, CATSPERH, MZT2A, SIX5, POLR3H, LRRC56, GPR156, BAD, MIIP,
ZNHIT1, ZNF575, NAAA, HDAC10, ATPAF1, ZNF574, RNF187, CRAMP1, BTBD6, FRAT1, TOMM6, RHOG, ST20-AS1, ATP5IF1, NDUFS8, SLC7A6, ARF1, ATP5F1D, TRAPPC12, SUMF2, COX6A1P2, ALG1, GUK1, PDZD2, INTS11,
TMEM222, GAS6, RAB11FIP4, DNAJC30, PPP1R11, EBPL, ADSS2, TESK2, GRINA, ARTN, C10orf95, KHK, TPD52L2, C1RL, ZNF598, ARF3, MZF1, IQSEC1, H3C14, RNASE10, ZNF524, ERV3-1, CLTA, CHIC2, TGS1,
JMJD8, ICA1, ASL, PPFIBP2, BCAS1, SPHK2, C8orf76, LSR, ANKRD13C-DT, INTS15, ZNF114, RAB33A, FUOM, LRRC3, LINC02901, MAP6, THBD, GOLGA6A, RIMS2, FNDC10, HSD17B14, PLBD1, JHY, MGAT3, RNF32-DT,
GALNT14, TTLL13, LANCL3, TMEM88, STEAP2, HES2, DPYSL4, RSPH1, ZAP70, NPTX1, CAMSAP3, CDKN1C, LONRF2, ZNF347, PSCA, KCNE1, TNS4, HCST, INA, PNCK, STEAP1B, SLC16A8, CACNA1A, LAMC3, CRACDL,
PPARG, HEATR4, CRYAB, KLHL32, TMEM59L, TMEM92, SLC16A5, NPNT, S1PR3, TBX3, IRAG1, ID4, NOXA1, FBXO27, LAMA1, ARHGEF35, C2orf72, ELFN1, SCUBE1, GPRC5B, PAXX, TSR3, ABCC11, CTAGE6, CHCHD7,
HEMK1, CDC37, MCTS1, ZNF622, CLCN7, RNF208, SLC1A5, SAMD10, TLN1, CLGN, MT1X, CBX4, RPL36, COA6, B4GALT3, DNPH1, ENOSF1, ANXA11, CDYL2, SHARPIN, SLC43A2, XYLT1, TICAM1, HIC1, KIAA0319,
PLEKHB2, H3C4, RCE1, FKBP11, TMED4, AHR, RELA, BCL7B, RHOT2, SCX, ATAD3B, CPT1A, TWF2, DEAF1, ELP6, PCMTD2, ARFIP1, NDUFAF4, BAIAP2L2, CYBA, RPH3AL, PTBP1, NBPF3, KMT2B, CTRL,
H3C15, FBXO43, MBD1, ZNF251, OGDH, CACTIN, RRP15, IFRD1, ANKRD16, NAA38, NACC1, PEX5L, AMIGO1, CSK, PI4KB, PRKCZ, MARCHF1, PMFBP1, HSF1, WDR90, ATAD3A, CIB2, PET100, NPEPL1, MMACHC,
TEPSIN, RETREG1, CTAGE15, SNX15, RAPGEFL1, PRRC2A, FKBP6, CD320, COG8, C1orf122, THEM4, NDUFA3, SOCS2, MRPL41, ADM2, VPS52, DDX51, RPLP2, ULK1, DCAF15, MEPCE, OSGEP, MLST8, AGL, FLYWCH1,
SEC11C, CAPN15, DOHH, VPS4A, NUP210, RPL29, SYNGR2, TCF7, RPL18A, SGSM3, LETMD1, SEZ6L2, MAPK11, RNF44, TMPRSS5, GALNT4, GVQW1, MBOAT7, MFSD1, ZFHX2, GARS1, RPL22L1, SKIC2, H3C12, U2AF2,
USP4, CYP51A1, RPP14, LACC1, MDH2, TM7SF2, SLC8B1, MTFP1, PRR19, TRIR, MR1, GNB2, ERICH1, GCNT4, GCNT3, SYT2, SYT5, PLAC8L1, MKRN2OS, TESC, INSYN2B, SIGLEC10, PLCL1, CDRT4, LRRN2,
TRIM50, GNA15, KEL, RASGEF1A, CYBB, FAM47E, TSPEAR-AS2, COCH, H2AC25, SLC67A1-AS, RARRES1, VIPR1, CD226, MAFB, FLT1, PTGS2, B3GNT7, B3GNT3, TMEM121, SLC5A11, H2BC9, LINC01619, TNFSF12, WNK2, CHGB,
SHC2, CCDC68, ZNF469, TINAGL1, CPNE8, MAGEA3, MAGEA6, SLC16A14, H2AC16, INHBB, ZNF285, CAMKV, COL4A6, GJA3, C3orf80, IFNLR1, RERG, BRSK2, CFAP43, ARMC12, PACSIN1, NGEF, RASD2, TMPRSS6, KRT81,
MGAM, ROPN1L, PSMD7, AARS2, POLR2K, RPS29, PCNT, DHX37, ELL3, NIPSNAP3B, SNAPC2, TMEM147, NIP7, BEND6, METTL21A, THEM6, RAB20, CCDC74B, GHITM, ADRM1, YOD1, MTRR, PYM1, SRSF9, VPS26C,
GRTP1, SH2B1, C3orf18, ARAP2, IER2, LIPE, ACOT8, ATF7IP2, TRIB1, FAAH, ANKRD37, ZNF653, MARCHF6, MRPS6, RAB1B, COX17, PUF60, SERPINB1, MVD, ASCC2, POM121, SSBP4, OGFOD2, TMEM135, MAN2C1,
PRKD2, WDR6, STT3B, PAQR7, NAPEPLD, C16orf46, FAM219B, ANXA9, PLA2G6, ZNF394, YJU2, MTHFSD, DAP, DDB2, LRRC34, SFSWAP, ALKBH4, RPS19, GATD1, CSKMT, PFDN4, PPP1R16A, TJAP1, TEX264, CMC1,
VAC14, SPNS2, NRG4, WWP2, WDR73, S100A1, JUND, SMG9, TMEM254, AGBL3, HSD11B1L, TMPPE, ADAP2, BLOC1S3, UBAP2, SACM1L, MALSU1, DDX28, PIP5KL1, NAPA, FAHD2B, IP6K2, GFM1, MARK2, NSUN5,
KEAP1, H2AC19, SLC61A1, FABP5, COPS5, CCDC88B, POP1, EFCAB12, CYB561A3, ARRDC1, ABCC5, PDCD2, PHF1, CC2D1A, LARP4B, EPS15L1, LRRC8B, CLDN23, ZNF777, TMEM187, PIGG, URGCP, PLTP, ICAM3, EML3,
SMPD2, DGAT1, EFEMP2, ESRRA, CCDC71, GRWD1, SELENOW, EPHX2, GJD3, RNH1, C15orf61, AXIN1, SAXO4, SCFD2, ZNF710, BRF1, PRRG2, ZNF789, MRPL17, EGLN2, ZNF787, MRPS12, TICAM2, HSPA1A, MRPL55,
AMY2B, ADGRL3, RHBDL3, RGCC, KCNN1, LYL1, MUC13, ERICH6B, IGFALS, CEP15, RTBDN, DNAI7, KCNK9, VWDE, FOXH1, USHBP1, DAND5, IGSF11, MEIG1, IKBKE-AS1, SMCO2, LXN, NRXN3, ZBTB32, SHISA7,
B3GALNT1, ABCG4, MUC5B, CFAP73, ANOS1, SHC3, KCNG1, AMPH, FBXW12, ADGRB1, RASAL3, PIWIL4, DMKN, LARGE2, SLC2A5, SLC17A9, DDX56, IRF3, ATG3, INO80C, ZNF786, TRIB3, DDT, NPIPB5, CLCC1,
ZNF185, VASP, NPHP4, NDUFB9, ZMIZ1, ADCK5, PLCG2, SCARF1, CDCP1, PPP1R3D, NECAP2, MLLT1, MAPRE3, PROSER3, ITGB7, C16orf95, RASSF7, STEEP1, RPRD1A, RPS15, NEU1, DENND11, MFSD2B, CUTA, U2AF1L4,
ZNF596, CHCHD2, SLC7A5, ECE2, PTRH1, DTD2, SDHAF1, ZFP36, SPCS1, RNF123, HERC6, DMWD, CHTF8, PSAP, BOLA1, FAM219A, ENKD1, INAFM1, PISD, ZMYND10, PDCD6, PIK3CB, CFAP70, CYB561, NUTM2A,
XK, PRKCSH, ZC2HC1C, IFI30, GTPBP6, RRP9, TIMMDC1, PIGQ, SNHG32, JUNB, IGSF8, ABR, PNKP, AGPAT3, HSPE1, DAPK2, CAB39L, SLC35E1, HSPBP1, MIDN, PDLIM2, HYAL2, FBXL15, C1orf116, INSR,
TMEM115, STAG3, PDCD10, RFX1, H2AC18, TMEM150A, PLEKHJ1, RASSF1, NUDT18, NOXRED1, ZXDC, RRS1, PPP2R5B, PTK2B, PPP1R12C, RNASEL, WDR88, AP2A2, WASH4P, CYC1, ADI1, ZC3H18, ZNF576, CDIN1, BSCL2,
YARS1, NCOA7, PTPRJ, MRPL34, FASTK, IL17RA, RPP38, CHORDC1, RNF19A, SLC25A53, HTATIP2, PMVK, SCUBE3, TRABD, ARID3B, LYRM9, DDX19A, CLYBL, COX7A2, DDX49, DUSP18, SLC35B2, ALDOC, SIPA1L2, UNKL,
ARPC4-TTLL3, CFAP210, UBE2D4, QPCTL, ATAD3C, UBE2E1, RARB, SREBF1, HNRNPF, KAZN, H2BC26, ZBTB7C, PCSK9, ALDH3A1, H1-5, DLX3, KLC3, TG, KCNV2, DRD4, ENTPD8, NEDD8-MDP1, TAF7L, SALL4, RNLS,
EFCAB6, TPRG1, CCN3, LRRC4B, MAGEA2B, CYP19A1, HCAR2, HCAR1, NAP1L2, EPN3, TMEM156, ZNF311, SNHG28, TXK, PSD2, FLT4, RNASE1, RBPMS2, PRDM8, CCDC38, KCNE4, PRLR, SFTPB, FBLN7, LYNX1,
TAL2, MIR9-1HG, CFAP92, GFAP, TMEM151A, PDIA2, MAGEA2, PLIN5, CELF4, ZNF501, RBM11, NTRK1, HOXC8, PRSS16, PRR15, CPAMD8, THSD7A, BEST4, SYT13, GSTT1, C1ORF134, GPR37, TSPYL5, FAM110C, GON4L,
MICB, ZNF140, BOLA2B, PPP5D1P, SETD9, RAB6B, SIPA1, DBNL, PITPNA
